Organism: Mus musculus
Source: miEAA, NPInter mature

microRNAs (5):
- mmu-miR-138-5p
- mmu-miR-140-3p
- mmu-miR-146b-3p
- mmu-miR-409-3p
- mmu-miR-876-3p

microRNA set: Crbn
